Organism: Mus musculus
Source: CellMarker 2.0
Tissue: Uterine cervix
Condition: Female Genital Tract

Marker genes (2):
- Col6a2 (collagen, type VI, alpha 2): experiment (PMID 33462395)
- Dpt (dermatopontin): experiment (PMID 33462395)

Cell type: Stromal cell, Uterine cervix, Female Genital Tract
Cell Ontology: CL:0000499
Papers: Opposing Wnt signals regulate cervical squamocolumnar homeostasis and emergence of metaplasia. Nature cell biology 2021 (PMID 33462395)
